# G protein subunits alpha, group s

Organism: Homo sapiens
Source: HGNC gene groups

This family consists of the G protein alpha subunit group S (stimulatory) which transduces signals from various cell surface receptors to the cAMP-generating enzyme adenylyl cyclase. The G alpha-S subunit is encoded by GNAS, a complex imprinted gene that uses multiple promoters to generate several gene products.

Members (2):
- GNAS (GNAS complex locus)
- GNAL (G protein subunit alpha L)

Identifier: HGNC group 1426
Parent terms: subgroup of G protein subunits alpha (GNA)
